Organism: Homo sapiens
Source: Enrichr library Rare Diseases AutoRIF ARCHS4 Predictions
Set type: genes associated with a disease
Resource: https://amp.pharm.mssm.edu/geneshot/

Genes (200):
CALM3, SNPH, SYP, SLC1A2, RALGDS, SKI, IDS, TPPP, ABCA2, ATN1, MINK1, MAPK8IP3, NGEF, GNAO1, PLCG1, RAB3A, SYN1, SNAP91, CLSTN3, PI4KA, MCF2L, LMTK3, NRXN2, KIAA0513, DLGAP1,
SYNGAP1, HCN2, LRP1, ADAM11, DAB2IP, VSNL1, VAMP2, SORT1, SPOCK1, ABR, SEPTIN4, SPTBN1, MAPK8IP1, RP5-1187M17.10, CPLX2, RUSC2, KCNJ9, SNCB, FAM131B, MEGF8, ARHGEF11, SPTBN4, DNAJB2, SYN2, GABBR1,
DYNLL2, SLC17A7, SCAMP5, ATP6V0A1, NACC2, PIP5K1C, MACF1, HECTD4, DDX17, SCRN1, BCL2L2, PPP2R2C, MTCL2, ACAP3, TOM1L2, RPH3A, MAP1A, CLIP3, PDZD4, PKD1, NCDN, NOMO1, SLC25A23, DIRAS1, B3GAT1,
ADGRL1, SBF1, SLC6A17, ARHGEF25, MYO5A, CIC, PAFAH1B1, LGI3, KCNC1, AK5, PPP3R1, SIN3B, NISCH, SPTAN1, GRIN1, KCNA2, FMNL2, NDST1, AC255361.1, PHLDB1, ADAM22, SLC22A17, CHN1, CTIF, KLC2,
DLG4, TMEM151B, RAPGEF5, NLGN2, PNMA8B, FAM168A, PRKAR1B, ARHGEF17, NPIPA1, RAB6B, YWHAH, KIF3C, PHYHIP, SLC8A2, NCS1, STX1B, ZC3H7B, CLIP2, YWHAG, ATP1A3, MAP4K4, ATP2B3, GNB1, CAMTA2, KCNQ2,
SV2B, HIPK2, ARHGAP21, GPRC5B, PPFIA4, ADORA1, HPCAL4, ASPNAT, TEF, SRRM2, WDFY3, SNAP25, HTT, KIF1A, SYT1, PPP2R5B, CDC42BPB, GDI1, CNTNAP1, THRA, GAS7, CAMK2A, KIF5A, APLP1, PRRC2B,
AGAP1, TUBB4A, ATXN7L3, FBXL16, NAPB, RIMS3, TAOK2, PACSIN1, AP2B1, ARHGAP35, SEPTIN8, DNAJC6, TRIP12, FAIM2, NDRG4, KCNS1, TRIO, PPFIA3, TNPO2, MTURN, ADGRB2, PLEKHG5, SULT4A1, CAMKK2, FAM168B,
ADD1, EPB41L1, ATP2B2, BRSK1, WNK1, KIF1B, ATRN, GABRD, CEND1, MPRIP, SREBF2, SLC12A5, LYNX1, APP, STMN3, KCNC3, MAP4, DCTN1, DNM1, BSN, CADM3, CPLX1, HNRNPUL2, MTSS2, DYNC1H1

Gene list: Epilepsy telangiectasia
